Organism: Homo sapiens
Source: Harmonizome dataset GeneRIF Biological Term Annotations
Set type: biological term
Association: gene-biological term associations from literature-supported statements describing functions of genes
Measurement: association by literature curation

Genes (15):
ALK, APOA1, APOA2, BFSP2, CEACAM1, CRYAA, CRYAB, CRYBB2, CRYGD, EGFR, NFKB1, PXDN, TLR2, TP53, TTR

Set: opacity
